# alpha-N-acetylgalactosaminidase activity

Organism: Gallus gallus
Source: Gene Ontology annotations
Aspect: molecular function
Evidence codes: IEA electronic annotation

Catalysis of the hydrolysis of terminal non-reducing N-acetyl-D-galactosamine residues in N-acetyl-alpha-D-galactosaminides.

Genes annotated directly (1):
- NAGA (alpha-N-acetylgalactosaminidase): enables, IEA

Identifier: GO:0008456
Parent terms: is a hexosaminidase activity
